all-trans retinoic acid 18-hydroxylase activity
Xenopus tropicalis, Gene Ontology annotations

Catalysis of the reaction: all-trans-retinoate + O2 + reduced [NADPH--hemoprotein reductase] = all-trans-18-hydroxyretinoate + H+ + H2O + oxidized [NADPH--hemoprotein reductase].

Identifier: GO:0062183
Parent terms: is a monooxygenase activity
Aspect: molecular function
Evidence codes: IEA electronic annotation

Genes annotated directly (1):
- cyp26b1 (cytochrome P450 family 26 subfamily B member 1): enables, IEA
